Organism: Schizosaccharomyces pombe
Source: PomBase single-locus phenotype annotations

Genes whose perturbation gives this phenotype (16):
- ace2 (DNA-binding transcription factor Ace2): ace2delta (deletion, microscopy) PMID:15194814
- agn1 (cell wall glucan endo-1,3-alpha-glucosidase Agn1): agn1delta (deletion, microscopy) PMID:15194814
- agn2 (glucan endo-1,3-alpha-glucosidase Agn2): agn2delta (deletion, microscopy) PMID:15194814
- apl3 (AP-2 adaptor complex subunit Alp3): apl3delta (deletion, microscopy) PMID:26749213
- cdk9 (P-TEFb-associated cyclin-dependent protein kinase Cdk9): cdk9-T120G (amino_acid_mutation, Not assayed or wild type, microscopy) PMID:19328067
- eng1 (cell septum surface endo-1,3-beta-glucanase Eng1): eng1delta (deletion, microscopy) PMID:15194814
- hcn1 (anaphase-promoting complex TPR lobe accessory factor subunit Hcn1/Apc12): hcn1-S48A (amino_acid_mutation, Not assayed or wild type, microscopy) PMID:16950791
- imp2 (F-BAR domain protein Imp2): imp2-17A (amino_acid_mutation, Not assayed or wild type, microscopy) PMID:34402513; imp2delta (deletion, microscopy) PMID:34402513
- kin1 (MARK/PAR-1 kinase Kin1): kin1::LEU2 (disruption, Not assayed or wild type, microscopy) PMID:2236039
- mid2 (septin ring organizing protein): mid2-PHdelta (partial_amino_acid_deletion, Not assayed or wild type, microscopy) PMID:12654901; mid2-1-595 (partial_amino_acid_deletion, Not assayed or wild type, cell growth assay) PMID:12668659; mid2-569-704 (partial_amino_acid_deletion, Not assayed or wild type, cell growth assay) PMID:12668659; 4 more
- pck2 (protein kinase C Pck2): pck2+ (wild_type, Overexpression, microscopy) PMID:10504305
- pmk1 (MAP kinase Pmk1): pmk1delta (deletion, microscopy) PMID:9135147
- rpc25 (DNA-directed RNA polymerase III subunit Rpc25): rpc25delta (deletion, microscopy) PMID:23697806
- sgf73 (SAGA complex deubiquitinating submodule subunit Sgf73): sgf73delta (deletion, microscopy) PMID:23173672
- spn4 (septin Spn4): spn4delta (deletion, cell growth assay) PMID:12668659; spn4delta (deletion, microscopy) PMID:12654901
- SPOM_SPAC607.02C (uncharacterized protein): SPAC607.02cdelta (deletion, microscopy) PMID:25552606

Phenotype: abnormal cell separation after cytokinesis resulting in chained cells
A cellular process phenotype observed in the vegetative growth phase of the life cycle in which cell separation after cytokinesis is abnormal, and results in the formation of a chain of cells. Cells in the chain visually resemble wild-type cells, except that they remain connected, often via remnants of septum edging material, and may continue to undergo normal mitosis and septum formation.
Identifier: FYPO:0001971
Synonyms: abnormal cell separation after cytokinesis resulting in chained cells during vegetative growth; abnormal mitotic cytokinetic cell separation resulting in chained cells
Parent terms: is a abnormal cell separation after cytokinesis
